E2F1
Homo sapiens, miEAA, NPInter mature

microRNAs (70):
hsa-miR-199a-3p, hsa-miR-3192-5p, hsa-miR-3126-3p, hsa-miR-10b-3p, hsa-miR-20b-3p, hsa-miR-519c-3p, hsa-miR-486-3p, hsa-miR-1914-3p, hsa-miR-199b-3p, hsa-miR-330-3p, hsa-miR-126-3p, hsa-miR-2278, hsa-miR-1286, hsa-miR-17-3p, hsa-miR-875-3p, hsa-miR-518c-3p, hsa-miR-519b-3p, hsa-miR-92a-2-5p, hsa-miR-484, hsa-miR-520h, hsa-miR-941, hsa-miR-33a-3p, hsa-miR-339-3p, hsa-miR-3179, hsa-miR-551b-3p,
hsa-miR-944, hsa-miR-541-3p, hsa-miR-106b-3p, hsa-miR-29a-3p, hsa-miR-1266-5p, hsa-miR-3138, hsa-miR-29c-3p, hsa-miR-520g-3p, hsa-miR-4314, hsa-miR-590-3p, hsa-miR-3151-5p, hsa-miR-1258, hsa-miR-4266, hsa-miR-29b-2-5p, hsa-miR-548p, hsa-miR-3174, hsa-miR-622, hsa-miR-548d-3p, hsa-miR-1225-3p, hsa-miR-4269, hsa-miR-143-3p, hsa-miR-598-3p, hsa-miR-1299, hsa-miR-223-3p, hsa-miR-181b-3p,
hsa-miR-3125, hsa-miR-30b-3p, hsa-miR-497-3p, hsa-miR-519a-3p, hsa-miR-658, hsa-miR-20a-3p, hsa-miR-519d-3p, hsa-miR-93-3p, hsa-miR-106a-3p, hsa-miR-146a-3p, hsa-miR-4283, hsa-miR-4318, hsa-miR-4277, hsa-miR-361-3p, hsa-miR-526b-3p, hsa-miR-4256, hsa-miR-298, hsa-miR-1302, hsa-miR-4259, hsa-miR-328-3p
